Charcot-Marie-Tooth disease type 1C ORPHA:101083
Homo sapiens, Enrichr library Orphanet Augmented 2021

Set type: genes associated with a disease
Resource: http://www.orphadata.org/

Genes (101):
ACP5, ADAM8, ADGRE3, ADGRE5, ALOX5AP, APOBEC3A, AQP9, B2M, BCL2A1, C5AR1, CARD16, CASP1, CCL4, CCR1, CD300A, CD300LB, CD48, CDC42SE1, CEACAM3, CEACAM4, CIMAP1B, CLEC4A, CST7, CTSS, CXCL16,
CXCR1, DAZAP2, DENND2D, FCGR3B, FCMR, FCRL6, FGR, FPR1, FPR2, GBP2, GPR132, GZMB, GZMH, HCAR2, HCAR3, HCK, HCST, ICAM3, IFI30, IFI35, IGFLR1, IL10RB, IL1R2, IL1RN, IL24,
IL4R, IL6R, IRF1, IRF2, IRF5, IRF9, ISG20, JAML, LILRA3, LILRB2, LITAF, MNDA, MYD88, NCF1, NCF1B, NCF1C, NCF2, NCF4, NFAM1, NINJ1, NOD2, OASL, PLAAT4, PSMB9, PSME1,
PTAFR, PTPN6, RHOG, RNASET2, RNF149, RTP4, S100A12, S100A8, S100A9, SECTM1, SELL, SERPINA1, SIGLEC5, SIGLEC7, SLAMF7, SP110, SQOR, TAP1, TLR2, TLR8, TREM1, TRIM21, TYMP, TYROBP, VNN2,
ZFP36
